# 6-phosphogluconolactonase activity

Organism: Candida tropicalis MYA-3404
Source: Gene Ontology annotations
Aspect: molecular function
Evidence codes: IEA electronic annotation

Catalysis of the reaction: 6-O-phosphono-D-glucono-1,5-lactone + H2O = 6-phospho-D-gluconate + H+.

Genes annotated directly (2):
- SOL3 (6-phosphogluconolactonase): enables, IEA
- CTRG_02095 (uncharacterized protein): enables, IEA

Identifier: GO:0017057
Parent terms: is a carboxylic ester hydrolase activity
